Organism: Caenorhabditis elegans
Source: Gene Ontology annotations
Aspect: molecular function
Evidence codes: IBA biological aspect of ancestor; IEA electronic annotation; NAS non-traceable author statement

Genes annotated directly (1):
- adh-5 (Alcohol dehydrogenase class-3): enables, NAS PMID:7608988; IEA; IBA

GO term: S-(hydroxymethyl)glutathione dehydrogenase [NAD(P)+] activity
Catalysis of the reaction: S-(hydroxymethyl)glutathione + NAD(P)+ = S-formylglutathione + NAD(P)H + H+.
Identifier: GO:0051903
Parent terms: is a oxidoreductase activity, acting on the CH-OH group of donors, NAD or NADP as acceptor
Child terms with annotated genes: S-(hydroxymethyl)glutathione dehydrogenase (NADP+) activity (1); S-(hydroxymethyl)glutathione dehydrogenase (NAD+) activity (1)
